# Mononuclear_cell

Organism: Homo sapiens
Source: Enrichr library Jensen TISSUES
Set type: genes or proteins expressed in a tissue or cell type
Resource: http://tissues.jensenlab.org/

Genes (42):
TNFRSF9 KLRC1 NCR1 SERPINE1 KLRD1 THBD NCR3 APOH ITGA2B IL21 IL7R MLANA PPBP PMEL ICOSLG CD226 TBX21 KIR2DL3 F2 TNFSF13B KIR2DL1 ESAM WDTC1 ITGB3 CD22
GNG8 GYPA TNFSF9 TNFRSF18 TNFSF4 FOXP3 PLG TNFRSF4 THPO CTLA4 SERPINC1 CD247 POMC MAGEA3 HAVCR2 LCK RORC
